Organism: Homo sapiens
Source: ChEA3 tissue library, ovary
Content: genes co-expressed with the factor in samples of this tissue

Co-expressed genes (300):
ICOSLG TRAC TRBC2 CD4 HCST RNASEK-C17orf49 ISG20 GEM PER2 CD3E IL2RB IL2RG CD38 RUBCN IRF8 PHKG1 VWF C1QC IGLL5 IRF1 JAK3 MIDEAS CTC-260F20.3 MAP4K1 NRROS
NOL4L TPPP3 PRDM1 S1PR2 LGALS9 PSMB10 HIVEP3 SUSD6 CXCL13 STAT5A IKZF1 PSD4 IGHG3 CREBBP DUSP2 TLE3 MAST3 IGKC CD22 ADA2 DERL3 IL32 IGKV1OR2-108 APOL3 IGHG2
IL16 IGLV1-44 RP11-16E23.4 HLA-DQB1 HLA-E IGLC3 TNFAIP6 HLA-DPA1 UBA7 IGHA1 CBFA2T3 WDFY4 B3GNT7 IGLV2-23 NLRC3 ZAP70 IGKV1-39 ZMIZ1 PDGFA ASB2 FCGR2A TRBC1 STAB1 TCF7 CORO1A
TRAF1 IGKV1-12 IGKV1-9 SLCO2B1 CD79A TENT5C IGLC1 TIPE2 IGHV3OR16-8 SNX22 LDLRAD4 PRMT2IP HLA-DPB1 ITGAL IRF2BPL ATP2A3 INSR PTPRCAP IGHV3-33 SDHAP2 NLRC5 MZB1 SERINC5 CSF1R CD37
NGFR IFT122 SLAMF8 GNLY NINJ1 VEGFB HSPA6 IGHG1 IGKV1-5 TMEM119 IGHV4-59 AKNA CD27 CD79B DTX1 ARID5B RP4-781L3.1 TMC8 NOTCH1 SH2D3C BIRC3 CPNE5 IGHV2-70 DGLUCY TBC1D10C
ITGB7 KLHL6 MMP9 PDGFRB USP2 PREX1 MRNIP TMEM176B C1QA SLCO3A1 SASH3 LRP1 TIFAB IGHV3-41 SOX11 TAPBP RAD9A PIM2 NHSL2 C1QB MFAP4 IFI30 MEF2C NAPSB RP11-90O23.1
CCDC88C IGHV1-18 IRF9 HSPB8 CD82 TAGAP TIGIT RP11-1035H13.3 TRBV20-1 SERPING1 PTK2B TNFRSF13C CCL21 MECP2 FGD2 SACK1F SLC15A3 VAMP5 DEPP1 LRP5 MS4A1 LCP2 IGHG4 CDC5L RAP2B
FOXP1 CCDC12 APLNR TNRC6B ITGB2 IL2RA SETD1B BUD31 HBA1 ZNF516 CD74 GRAP DCP1A ELOF1 IL1RN EMP2 SYS1 HNRNPA1L3 RP1-182O16.1 BCL11B PTP4A2P2 TYMP MAPK9 PPIAP2 CD28
TULP4 ISLR IGHV3-66 LRRC32 PEPD IGHV1-46 SNED1 ADGRA2 HLA-DMA SH3TC1 IGHV3-63 MTCL2 IGKV2D-30 IGHGP IGLV3-1 RASSF1 MAFB DBP IGLV1-51 CCL18 CRTC2 PSMB9 FBLN2 IFITM1 CCL20
SLC7A8 ZBTB43 ADAMTS2 PRKD2 FIS1 TNRC6C CXCL9 HLA-F EOLA2 IGLV7-43 RASGRP2 CCL7 UBAP2L MYO1G GIMAP4 RP11-217O12.1 ADAMTS10 TRBV19 U2AF1L4 STAG3L3 ZNF710 WDR74 SEPTIN1 MTPAP TTYH3
HYPK AC016739.2 MGAT3 NFATC1 GBP2 TRAV38-2DV8 IGLV3-27 CTC1 SIGLEC1 MRPL55 RAC2 PDCD1 DTNA NR4A2 ZNF462 TMPRSS3 NCKAP1L RP11-886H22.1 VANGL2 ST3GAL1 ZNF75A CRIP1 UNC5B GVINP1 PLAUR
RP11-115A15.2 FZD5 ARL14 CARMIL2 FOLR2 POU2F2 SYNE3 RP11-710M11.1 PACS2 TMEM39B TCL1A IGLV4-69 GLIS2 FCMR GJA4 ACVR2A PIAS1 CRB2 LNX1 CTDSP1 CDKN1C CLMN MAK ZNF565 IGKV3-11

Transcription factor: NFATC2 (nuclear factor of activated T cells 2)
